Organism: Homo sapiens
Source: Enrichr library DGIdb Drug Targets 2024
Set type: protein targets of a drug or compound
Resource: https://dgidb.org/

Genes (23):
ATXN2, EHMT2, CXCL8, ESR1, RARG, RARA, TP53, MTOR, ALDH1A1, DDIT3, IDH1, AR, NFKB1, ENO2, BCL6, CYP3A4, CBX1, KDM4A, MAPT, KDM4E, RBP4, RARB, RORC

Gene list: FENRETINIDE
